# angle-closure glaucoma

Organism: Homo sapiens
Source: Harmonizome dataset DISEASES Text-mining Gene-Disease Association Evidence Scores
Set type: disease
Association: gene-disease associations from automated text-mining of biomedical literature
Measurement: association by text-mining

Genes (115):
PLEKHA7 PCMTD1 ST18 COL11A1 MFRP CTSA MYOC TMEM98 BEST1 CALCRL PDIA5 LOXL1 RAB22A CYP1B1 LTBP3 OPTN WDR36 NTF4 LTBP2 PYDC1 ID1 ID3 PDE6A MFAP2 MTHFR
BIRC6 MMP9 EYS SLC6A1 ABCC5 VAV2 FBLN2 MT-ATP8 FBN2 LTBP1 KRT12 VAV3 AQP7 TGFB2 CSPG5 AXL OPA3 RHOA RAMP2 HINT1 VSX2 PEX19 GJA1 RSPO1 ASL
SZRD1 HEY2 SLC67A1 NLRP1 TIMP1 RPGRIP1 HPGDS GZMM HPN ALPI DPT PDSS1 TXNRD2 SLC18A3 HSD17B1 NOS3 MMP1 PDE5A ACKR5 AQP5 LOX GRM2 CRB1 HSPA9 EDN1
MMP2 FRZB FOXC1 AQP3 GSTT1 GSTT4 LAMA3 DNTT PITX2 CRX TIMP2 CSTB GRM1 FSCN2 GSTM1 RNASE2 VCAN ELN SFRP1 GLS RPE65 TGFB3 IKBKG APPL1 HSPA4
IDH2 IDH1 NLRP3 DNM2 ADM AQP4 TNFRSF1A CARD17P PLAT CASP8 F8 TLR4 CRYAB MNX1 TARDBP
